microRNA set: thiosulfate sulfurtransferase activity (GO:0004792)
Species: Mus musculus
Database: miEAA, GO Annotations indirect mature

microRNAs (4):
mmu-miR-124-3p mmu-miR-136-5p mmu-miR-1938 mmu-miR-1953
